Relations of Homo sapiens PSME3 in curated interaction databases, through Pathway Commons

PSME3 interacts with AAR2 (BioGRID) [PMID 28515276]; ABCF3 (BioGRID) [PMID 26871637]; ACTC1 (BioGRID) [PMID 30890647]; ADAP1 (IntAct/BioGRID/HPRD) [PMID 16169070]; ADARB2 (BioGRID) [PMID 24778252]; ADRM1 (IntAct/BioGRID) [PMID 24811749, 27114451]; AGR2 (BioGRID) [PMID 30575818]; AHCYL1 (BioGRID) [PMID 26344197]; AHNAK (BioGRID) [PMID 26344197]; AICDA (BioGRID) [PMID 22042974]; AKIRIN2 (BioGRID) [PMID 34711951]; AMACR (BioGRID) [PMID 33961781]; AMBRA1 (BioGRID) [PMID 30166453]; ANKRD54 (BioGRID) [PMID 35271311]; APLP2 (BioGRID) [PMID 35271311]; ARHGEF2 (BioGRID) [PMID 26344197]; ARL4D (BioGRID) [PMID 35844135]; ASXL1 (BioGRID) [PMID 36180891]; ASXL2 (BioGRID) [PMID 36180891]; ASXL3 (BioGRID) [PMID 36180891]; ATG16L1 (BioGRID) [PMID 30196744]; ATG5 (IntAct) [PMID 17353931]; ATN1 (IntAct/BioGRID/HPRD) [PMID 16713569, 32814053]; ATP5F1B (IntAct/BioGRID/HPRD) [PMID 16169070]; AVPI1 (BioGRID) [PMID 33961781].
PSME3 interacts with BAG3 (BioGRID) [PMID 23824909]; BAP1 (IntAct/BioGRID) [PMID 19615732, 26186194, 28514442, 33961781]; BBS2 (IntAct/BioGRID/HPRD) [PMID 16189514, 25416956, 32296183]; BCL2L12 (BioGRID) [PMID 33961781]; BCLAF1 (BioGRID) [PMID 29934401]; BIRC3 (BioGRID) [PMID 30948266]; BRAF (BioGRID) [PMID 35961969]; BRCA1 (BioGRID) [PMID 26831064]; BRD4 (BioGRID) [PMID 31239290, 32416067]; BRD9 (BioGRID) [PMID 29934401]; C11orf98 (BioGRID) [PMID 35271311]; C1QBP (BioGRID) [PMID 22863883]; C1orf35 (BioGRID) [PMID 29934401]; C9orf163 (BioGRID) [PMID 33961781]; CAMTA2 (IntAct/BioGRID) [PMID 26186194, 28514442, 33961781]; CAPZA1 (BioGRID) [PMID 29934401]; CAPZB (BioGRID) [PMID 29934401, 35271311]; CASP3 (BIND/HPRD) [PMID 11859414, 16179924]; CASP6 (HPRD) [PMID 11859414]; CASP7 (BIND/HPRD) [PMID 11859414, 16179924]; CBX2 (IntAct/BioGRID) [PMID 21282530, 26186194, 28514442, 33961781]; CBX4 (BioGRID) [PMID 21282530]; CCAR2 (BioGRID) [PMID 25361978]; CCDC69 (BioGRID) [PMID 28514442, 33961781]; CCNF (BioGRID) [PMID 36114006].
PSME3 interacts with CDC25B (IntAct/BioGRID) [PMID 27432908, 32296183]; CDC42 (BioGRID) [PMID 31478661]; CDKN1A (BioGRID) [PMID 17588519, 21445096, 27215384]; CDKN2A (BioGRID) [PMID 17588519, 31565481]; CDR2L (IntAct/BioGRID) [PMID 32296183, 33961781]; CEP152 (BioGRID) [PMID 29934401]; CFH (BioGRID) [PMID 34943047]; CHD8 (IntAct/BioGRID) [PMID 26186194, 28514442, 33961781]; CHEK2 (BioGRID) [PMID 19556897, 25361978]; CLK1 (BioGRID) [PMID 36736316]; CLK2 (IntAct/BioGRID) [PMID 23602568, 32707033, 36736316]; CLK3 (IntAct/BioGRID) [PMID 23602568, 28514442, 32707033, 33961781, 35271311, 36736316]; CMSS1 (BioGRID) [PMID 26186194]; COIL (IntAct/BioGRID/HPRD) [PMID 16713569, 26186194, 28514442, 29934401, 32296183, 33961781 and 2 more]; COPS6 (BioGRID) [PMID 31565481]; CPSF7 (BioGRID) [PMID 35831314]; CREBBP (BioGRID) [PMID 23612972]; CRYAA (IntAct) [PMID 32814053]; CTPS1 (BioGRID) [PMID 35831314]; CTSB (BIND) [PMID 16179924]; CUL3 (BioGRID) [PMID 35563538]; DDX5 (BioGRID) [PMID 29934401]; DEPTOR (IntAct/BioGRID) [PMID 21516116]; DHX15 (BioGRID) [PMID 29934401]; DHX9 (BioGRID) [PMID 29934401].
PSME3 interacts with DIP2A (IntAct/BioGRID) [PMID 25416956]; DLD (IntAct/BioGRID) [PMID 29128334]; DMRT3 (IntAct/BioGRID) [PMID 32296183]; DTNBP1 (IntAct/BioGRID) [PMID 17043677]; DUSP13A (BioGRID) [PMID 28675297]; DUSP13B (BioGRID) [PMID 28675297]; DUSP2 (BioGRID) [PMID 28675297]; DUSP21 (BioGRID) [PMID 28675297]; DUSP9 (BioGRID) [PMID 28675297]; DVL3 (IntAct/BioGRID) [PMID 32296183]; DYNLL1 (BioGRID) [PMID 29934401]; EAF1 (IntAct/BioGRID) [PMID 21516116, 25416956, 27107012, 32296183]; EAF2 (IntAct/BioGRID) [PMID 21516116, 27107012]; ECPAS (IntAct) [PMID 24811749]; ECT2 (BioGRID) [PMID 31586073, 35271311]; EFTUD2 (BioGRID) [PMID 28515276]; EGLN3 (BioGRID) [PMID 26972000]; EIF1B (IntAct) [PMID 17353931]; ELF2 (IntAct/BioGRID) [PMID 26186194, 28514442, 33961781]; EP300 (BioGRID) [PMID 33742100]; EPB41 (IntAct) [PMID 17353931]; EPM2A (BioGRID) [PMID 28675297]; ERH (BioGRID) [PMID 29934401]; EYA2 (BioGRID) [PMID 28675297]; FAM90A1 (IntAct/BioGRID) [PMID 27107012].
PSME3 interacts with FAM91A1 (BioGRID) [PMID 35831314]; FAU (BioGRID) [PMID 29934401]; FBXL12 (BioGRID) [PMID 27215384, 35271311]; FBXL19 (IntAct/BioGRID) [PMID 24981860, 26186194, 28514442, 32296183, 33961781, 35271311]; FBXO24 (BioGRID) [PMID 33961781]; FBXO7 (IntAct/BioGRID) [PMID 25416956, 27497298]; FKBP5 (BioGRID) [PMID 35271311]; FLYWCH2 (IntAct/BioGRID) [PMID 26186194, 28514442, 33961781]; FMR1 (IntAct/BioGRID) [PMID 21653829]; FOXD4L1 (IntAct/BioGRID) [PMID 32296183]; FOXD4L6 (BioGRID) [PMID 33961781]; FTSJ1 (IntAct) [PMID 17353931]; FXR1 (IntAct/BioGRID) [PMID 21653829]; FXR2 (IntAct/BioGRID/HPRD) [PMID 16189514, 21653829]; FZR1 (BioGRID) [PMID 33306668]; GABARAP (IntAct) [PMID 20562859]; GATA1 (IntAct/BioGRID) [PMID 35140242]; GATAD2A (IntAct/BioGRID) [PMID 26186194, 28514442, 33961781]; GATAD2B (IntAct/BioGRID) [PMID 28514442]; GDF5-AS1 (BioGRID) [PMID 33961781]; GH1 (IntAct) [PMID 17353931]; GPATCH2L (IntAct/BioGRID) [PMID 32296183]; GSK3B (BioGRID) [PMID 25908095]; GTF2F1 (IntAct/BioGRID) [PMID 26186194, 28514442, 33961781]; GTPBP4 (BioGRID) [PMID 24778252].
PSME3 interacts with HDGF (BioGRID) [PMID 26344197]; HIBCH (BioGRID) [PMID 26344197]; HLA-B (IntAct) [PMID 17353931]; HLA-C (IntAct) [PMID 17353931]; HNF4A (BIND) [PMID 14988562]; HNRNPF (BioGRID) [PMID 29934401]; HNRNPH1 (BioGRID) [PMID 26760575]; HNRNPH3 (IntAct) [PMID 32814053]; HNRNPL (BioGRID) [PMID 29934401]; HNRNPM (BioGRID) [PMID 29934401]; HOXB6 (BioGRID) [PMID 35271311]; HSD17B10 (IntAct/BioGRID) [PMID 29128334]; HSPA1A (BioGRID) [PMID 32687490, 35831314]; HSPA1B (BioGRID) [PMID 32687490, 35831314]; HSPA5 (IntAct/BioGRID/HPRD) [PMID 16169070]; HSPA7 (BioGRID) [PMID 32687490, 35831314]; HSPA8 (BioGRID) [PMID 32687490]; HTRA2 (IntAct/BioGRID) [PMID 31617661, 33961781]; HUS1B (IntAct/BioGRID) [PMID 28514442, 33961781]; HUWE1 (BioGRID) [PMID 25147182]; HYPK (BioGRID) [PMID 23272104]; IKBKE (IntAct) [PMID 17353931]; IMP3 (BioGRID) [PMID 33961781]; INPP5J (IntAct/BioGRID) [PMID 32296183]; ITGA4 (BioGRID) [PMID 22623428].
PSME3 interacts with ITPKB (IntAct/BioGRID/HPRD) [PMID 16189514]; KANSL1 (IntAct/BioGRID) [PMID 16189514]; KAT14 (IntAct/BioGRID) [PMID 26186194, 28514442, 33961781]; KAT6A (BioGRID) [PMID 36180891]; KBTBD7 (IntAct/BioGRID) [PMID 32296183]; KCNK3 (IntAct) [PMID 36012204]; KIAA1549 (BioGRID) [PMID 35961969]; KIF14 (BioGRID) [PMID 31586073]; KLF16 (IntAct/BioGRID) [PMID 35140242]; KLF2 (BioGRID) [PMID 26776519]; KLF8 (IntAct/BioGRID) [PMID 35140242]; KLHDC8A (IntAct/BioGRID) [PMID 28514442, 33961781]; KLK6 (IntAct) [PMID 32814053]; KPNA2 (BioGRID) [PMID 35271311]; KPNA4 (BioGRID) [PMID 35271311]; KPNB1 (BioGRID) [PMID 29934401, 35271311]; L3MBTL2 (IntAct/BioGRID) [PMID 26186194, 28514442, 33961781]; LAS1L (BioGRID) [PMID 35271311]; LATS1 (BioGRID) [PMID 29437787]; LCA5 (IntAct/BioGRID) [PMID 26638075]; LHX2 (BioGRID) [PMID 33933312]; LIG3 (BioGRID) [PMID 26186194]; LNX1 (IntAct/BioGRID) [PMID 32296183]; LRRK2 (BioGRID) [PMID 31046837]; LUC7L (IntAct/BioGRID) [PMID 26186194, 28514442, 33961781].
PSME3 interacts with MAF (BioGRID) [PMID 32842143]; MAFB (BioGRID) [PMID 31822558]; MAP2K1 (BioGRID) [PMID 35961969]; MAP7 (BioGRID) [PMID 35271311]; MAPK6 (IntAct/BioGRID) [PMID 26972000]; MAPT (IntAct) [PMID 26269332]; MARCKS (BioGRID) [PMID 35831314]; MAST1 (IntAct/BioGRID) [PMID 32707033]; MATR3 (BioGRID) [PMID 29934401]; MAX (BIND) [PMID 12808131]; MBIP (IntAct/BioGRID) [PMID 26186194, 28514442, 33961781]; MBTD1 (IntAct/BioGRID) [PMID 26186194, 28514442, 33961781]; MCC (IntAct/BioGRID) [PMID 17353931]; MDM2 (IntAct/BioGRID/HPRD) [PMID 18309296, 21084564]; MED4 (IntAct/BioGRID) [PMID 25281560]; MEOX2 (BioGRID) [PMID 32296183]; MGA (IntAct/BioGRID) [PMID 26186194, 28514442, 33961781]; MIF (BioGRID) [PMID 35271311]; MOB3C (BioGRID) [PMID 37536630]; MOS (IntAct/BioGRID) [PMID 32707033]; MOV10 (BioGRID) [PMID 22658674]; MRPL20 (BioGRID) [PMID 35271311]; MRPL36 (BioGRID) [PMID 33961781]; MRPL50 (BioGRID) [PMID 35271311]; MRPL51 (BioGRID) [PMID 35271311].
PSME3 interacts with MRPS14 (BioGRID) [PMID 35271311]; MRPS34 (IntAct/BioGRID) [PMID 28514442, 33961781, 35271311]; MST1R (IntAct/BioGRID) [PMID 35384245]; MYC (BIND/BioGRID) [PMID 12808131, 29467282]; MYH9 (BioGRID) [PMID 22939629]; NAA40 (BioGRID) [PMID 33916271]; NCOA3 (IntAct/BioGRID/HPRD) [PMID 16051665, 16439211]; NDUFB5 (BioGRID) [PMID 33961781]; NDUFS8 (BioGRID) [PMID 29934401]; NFKBIE (IntAct) [PMID 14743216]; NPM1 (BioGRID) [PMID 23402259]; NSUN5 (BioGRID) [PMID 33961781]; NTAQ1 (IntAct/BioGRID) [PMID 27107012, 32296183]; NUDT18 (IntAct/BioGRID/HPRD) [PMID 16189514]; NUP50 (BioGRID) [PMID 26344197, 35271311]; NXF1 (BioGRID) [PMID 22658674]; ORC1 (BioGRID) [PMID 31160578]; OTUB1 (IntAct) [PMID 26752685]; OTUD4 (BioGRID) [PMID 31138677]; PARD3 (BioGRID) [PMID 18685789]; PCGF3 (IntAct/BioGRID) [PMID 27705803]; PCGF6 (IntAct/BioGRID) [PMID 26186194, 28514442, 33961781]; PCNA (IntAct) [PMID 26030842]; PDE4DIP (BioGRID) [PMID 29162697]; PFDN5 (IntAct/BioGRID) [PMID 25416956, 32296183].
PSME3 interacts with PIAS1 (BioGRID) [PMID 21445096, 36706181]; PICK1 (IntAct/BioGRID) [PMID 32296183]; PIH1D1 (BioGRID) [PMID 28515276]; PKHD1 (BioGRID) [PMID 18685789]; PLEC (BioGRID) [PMID 29934401]; PLEKHA4 (BioGRID) [PMID 31091453]; PLK1 (BioGRID) [PMID 36736316]; PML (IntAct/BioGRID) [PMID 19556897, 26186194, 28514442, 33961781, 34795231]; POLDIP3 (BioGRID) [PMID 35271311]; PPM1E (IntAct/BioGRID) [PMID 28514442, 33961781, 35271311]; PPP2CA (BioGRID) [PMID 32424140]; PRKAB2 (IntAct/BioGRID) [PMID 24722188, 25416956, 27107012, 32296183]; PRKCZ (IntAct/BioGRID) [PMID 31980649, 32707033]; PRKD2 (IntAct/BioGRID) [PMID 32707033]; PRKN (BioGRID) [PMID 23503661]; PRM2 (BioGRID) [PMID 33961781]; PRPF40A (BioGRID) [PMID 29934401]; PRR13 (IntAct/BioGRID) [PMID 25416956, 32296183]; PRR14L (BioGRID) [PMID 26186194, 33961781]; PSMA1 (BioGRID) [PMID 22939629, 26186194, 29934401, 35271311, 35831314]; PSMA2 (BioGRID) [PMID 26344197, 35271311, 35831314]; PSMA3 (BioGRID) [PMID 26344197, 35831314]; PSMA4 (BioGRID) [PMID 22939629, 29934401, 35831314]; PSMA5 (BioGRID) [PMID 22939629, 26344197, 33961781, 35271311, 35831314]; PSMA6 (BioGRID) [PMID 22939629, 35831314].
PSME3 interacts with PSMA7 (BioGRID) [PMID 22939629, 29934401, 33961781, 35271311, 35831314]; PSMA8 (BioGRID) [PMID 22939629, 29934401]; PSMB1 (BioGRID) [PMID 22939629, 35271311, 35831314]; PSMB2 (BioGRID) [PMID 22939629, 35831314]; PSMB3 (IntAct/BioGRID) [PMID 22939629, 28514442, 35271311, 35831314]; PSMB4 (BioGRID) [PMID 22939629, 35831314]; PSMB5 (BioGRID) [PMID 35831314]; PSMB6 (BioGRID) [PMID 35831314]; PSMB7 (BioGRID) [PMID 33961781, 35271311, 35831314]; PSMB9 (IntAct/BioGRID) [PMID 26186194, 28514442, 30833792, 33961781]; PSMC1 (IntAct) [PMID 24811749]; PSMC2 (IntAct/BioGRID) [PMID 22939629, 24811749]; PSMC3 (IntAct) [PMID 24811749]; PSMC4 (IntAct/BioGRID) [PMID 24811749, 35271311]; PSMC5 (IntAct/BioGRID) [PMID 22939629, 24811749]; PSMC6 (IntAct) [PMID 24811749]; PSMD1 (BioGRID) [PMID 22939629]; PSMD11 (IntAct/BioGRID) [PMID 22939629, 24811749]; PSMD12 (IntAct/BioGRID) [PMID 22939629, 24811749]; PSMD13 (IntAct) [PMID 24811749]; PSMD14 (IntAct/BioGRID) [PMID 17323924, 24811749, 28821611, 35530310]; PSMD2 (BioGRID) [PMID 22939629]; PSMD3 (IntAct/BioGRID) [PMID 24811749, 35271311]; PSMD4 (IntAct/BioGRID) [PMID 19349277, 24811749, 27114451]; PSMD6 (IntAct) [PMID 24811749].
PSME3 interacts with PSMD7 (IntAct) [PMID 24811749]; PSMD8 (IntAct/BioGRID) [PMID 22939629, 24811749]; PSME1 (BioGRID) [PMID 35831314]; PSME2 (BioGRID) [PMID 35831314]; PSME3IP1 (IntAct/BioGRID) [PMID 26186194, 26344197, 28514442, 29934401, 33961781, 35271311]; PSMG3 (BioGRID) [PMID 33961781, 35271311]; PTP4A3 (BioGRID) [PMID 28675297]; PTPN7 (BioGRID) [PMID 28675297]; RAB11FIP5 (BioGRID) [PMID 35271311]; RAB40A (BioGRID) [PMID 26186194]; RAB40AL (IntAct/BioGRID) [PMID 26186194, 28514442, 33961781]; RAD18 (IntAct/BioGRID) [PMID 26186194, 28514442, 33961781]; RALY (IntAct/BioGRID) [PMID 26186194, 28514442, 33961781]; RARA (BioGRID) [PMID 23402259]; RASL10B (IntAct/BioGRID) [PMID 28514442, 33961781]; RBM39 (BioGRID) [PMID 29934401, 35271311]; RCC2 (BioGRID) [PMID 29934401]; RDX (IntAct/BioGRID) [PMID 23414517]; RECQL4 (BioGRID) [PMID 29229926]; RIGI (BioGRID) [PMID 32513696]; RMND5A (BioGRID) [PMID 29911972]; RNF111 (BioGRID) [PMID 32296183]; RNPS1 (IntAct/BioGRID) [PMID 17353931]; RP9 (BioGRID) [PMID 29934401]; RPH3AL (IntAct/BioGRID) [PMID 32296183].
PSME3 interacts with RPL15 (IntAct/BioGRID) [PMID 28514442]; RPL22 (BioGRID) [PMID 29934401]; RPN1 (IntAct) [PMID 24811749]; RPN2 (IntAct) [PMID 24811749]; RPP21 (BioGRID) [PMID 33961781]; RPS11 (BioGRID) [PMID 33961781]; RPS18 (BioGRID) [PMID 35271311]; RPS26 (BioGRID) [PMID 29934401]; RPS27 (IntAct/BioGRID) [PMID 29934401, 32296183]; RSRP1 (IntAct/BioGRID) [PMID 26186194, 26496610, 33961781]; RTEL1 (IntAct/BioGRID) [PMID 26186194, 28514442, 33961781]; RUFY1 (BioGRID) [PMID 36282215]; SALL2 (IntAct/BioGRID) [PMID 26186194, 28514442, 33961781]; SEM1 (IntAct/BioGRID) [PMID 24811749]; SERF2 (IntAct/BioGRID/HPRD) [PMID 16189514]; SF3A3 (BioGRID) [PMID 26344197]; SF3B1 (BioGRID) [PMID 29934401]; SF3B2 (BioGRID) [PMID 26344197]; SF3B3 (BioGRID) [PMID 26344197, 29934401]; SF3B5 (BioGRID) [PMID 26344197]; SF3B6 (BioGRID) [PMID 29934401]; SFN (BioGRID) [PMID 26344197]; SHLD3 (IntAct) [PMID 29656893]; SIRT1 (BioGRID) [PMID 23612972]; SKP1 (BioGRID) [PMID 27215384].
PSME3 interacts with SLC6A14 (HPRD) [PMID 16189514]; SLX1A (IntAct/BioGRID) [PMID 19596235]; SLX1B (IntAct/BioGRID) [PMID 19596235]; SMAD7 (BioGRID) [PMID 31243343]; SMARCA4 (BioGRID) [PMID 29934401]; SMS (BioGRID) [PMID 35831314]; SMURF1 (IntAct/BioGRID) [PMID 20580715]; SNAPC1 (IntAct/BioGRID) [PMID 26186194, 28514442, 33961781]; SNAPC3 (IntAct/BioGRID) [PMID 26186194, 28514442, 33961781]; SNAPC4 (IntAct/BioGRID) [PMID 26186194, 28514442, 33961781]; SNRNP200 (IntAct) [PMID 24811749]; SNRPD2 (BioGRID) [PMID 29934401]; SOCS1 (IntAct/BioGRID) [PMID 31980649]; SPDL1 (BioGRID) [PMID 30258100]; SPG21 (BioGRID) [PMID 35831314]; SPG7 (IntAct/BioGRID) [PMID 25416956]; SREK1IP1 (BioGRID) [PMID 29934401]; SRRT (BioGRID) [PMID 26344197]; SRSF2 (BioGRID) [PMID 26344197]; SRSF3 (BioGRID) [PMID 35831314]; SSH3 (IntAct/BioGRID) [PMID 27432908, 28514442, 33961781]; STIP1 (BioGRID) [PMID 33239621]; STRBP (BioGRID) [PMID 26186194]; SUMO1 (BioGRID) [PMID 36706181]; SWSAP1 (IntAct) [PMID 31665741].
PSME3 interacts with TADA2A (IntAct/BioGRID) [PMID 26186194, 28514442, 33961781]; TAF1 (BIND) [PMID 12808131]; TAF1D (IntAct/BioGRID) [PMID 19615732]; TBP (BioGRID) [PMID 32296183, 33961781, 35271311]; TBXA2R (BioGRID) [PMID 17202780, 17499743]; TERF2IP (BioGRID) [PMID 34079125]; TFCP2 (BioGRID) [PMID 36706181]; THAP10 (IntAct/BioGRID) [PMID 32296183]; THAP11 (IntAct/BioGRID) [PMID 26186194, 28514442, 33961781]; THRAP3 (BioGRID) [PMID 29934401]; TIMP2 (IntAct) [PMID 17353931]; TIPARP (BioGRID) [PMID 35439318]; TLX2 (IntAct/BioGRID) [PMID 35140242]; TLX3 (IntAct/BioGRID) [PMID 35140242]; TNFAIP8L1 (IntAct/BioGRID) [PMID 25416956, 32296183]; TP53 (IntAct/BioGRID/HPRD) [PMID 18309296, 21084564]; TP53BP1 (IntAct/BioGRID) [PMID 29656893]; TP53TG5 (IntAct/BioGRID) [PMID 28514442, 33961781]; TRIM25 (BioGRID) [PMID 29117863]; TRIM28 (BioGRID) [PMID 35271311]; TRIM33 (BioGRID) [PMID 26186194]; TRIM67 (BioGRID) [PMID 36215168]; TRMT6 (IntAct/BioGRID) [PMID 26186194, 28514442, 33961781]; TSHZ3 (IntAct/BioGRID) [PMID 26186194, 28514442, 33961781]; TSPYL1 (IntAct/BioGRID) [PMID 28514442, 33961781, 35271311].
PSME3 interacts with TSPYL2 (BioGRID) [PMID 24981860]; TSPYL6 (IntAct/BioGRID) [PMID 24981860, 28514442, 33961781]; TSR1 (BioGRID) [PMID 26186194]; TTLL4 (BioGRID) [PMID 35271311]; TUBGCP3 (BioGRID) [PMID 23443559]; TXN2 (IntAct/BioGRID) [PMID 25416956]; U2AF1 (BioGRID) [PMID 29934401]; U2AF2 (BioGRID) [PMID 29934401, 35831314]; UBC (BioGRID) [PMID 16196087, 29934401]; UBE2H (IntAct/BioGRID) [PMID 27107012]; UBE2I (BioGRID) [PMID 21445096, 36706181]; UBE2O (BioGRID) [PMID 36273042]; UBE2Z (IntAct) [PMID 19549727]; UBQLN2 (IntAct) [PMID 24811749]; UCHL5 (BioGRID) [PMID 34761751]; USP43 (IntAct/BioGRID) [PMID 19615732]; UTP25 (IntAct/BioGRID) [PMID 26186194, 26472760, 28514442, 33961781]; VCAM1 (IntAct/BioGRID) [PMID 19738201, 22623428]; VDAC2 (BioGRID) [PMID 29934401]; VIRMA (BioGRID) [PMID 29507755]; VRK3 (IntAct/BioGRID) [PMID 32707033]; WDR25 (IntAct/BioGRID/HPRD) [PMID 16189514, 32296183]; WDR48 (IntAct/BioGRID) [PMID 19615732]; WDR86 (BioGRID) [PMID 33961781]; WEE1 (BioGRID) [PMID 35271311].
PSME3 interacts with WRAP53 (BioGRID) [PMID 29934401]; XRCC6 (BioGRID) [PMID 30585729]; YBX1 (BioGRID) [PMID 35271311]; YEATS2 (IntAct/BioGRID) [PMID 26186194, 28514442, 33961781]; YWHAQ (BioGRID) [PMID 15161933]; YWHAZ (IntAct) [PMID 15161933]; ZBTB21 (BioGRID) [PMID 35271311]; ZBTB9 (IntAct/BioGRID) [PMID 26186194, 28514442, 33961781]; ZCCHC10 (IntAct/BioGRID/HPRD) [PMID 16189514, 25416956, 32296183]; ZCCHC17 (BioGRID) [PMID 29934401]; ZDHHC5 (IntAct) [PMID 31402609]; ZKSCAN1 (IntAct/BioGRID) [PMID 26186194, 28514442, 33961781]; ZMAT5 (IntAct/BioGRID) [PMID 28514442]; ZNF324 (IntAct/BioGRID) [PMID 26186194, 28514442, 33961781]; ZNF526 (IntAct/BioGRID) [PMID 26496610]; ZNF747 (BioGRID) [PMID 33961781, 35271311]; ZNF891 (IntAct/BioGRID) [PMID 26186194, 28514442]; ZRANB1 (BioGRID) [PMID 35944360]; ZZZ3 (IntAct/BioGRID) [PMID 26186194, 28514442, 33961781].
PSME3 is in a complex with PSMA1 (CORUM) [PMID 7811265]; PSMA2 (CORUM) [PMID 7811265]; PSMA3 (CORUM) [PMID 7811265]; PSMA4 (CORUM) [PMID 7811265]; PSMA5 (CORUM) [PMID 7811265]; PSMA6 (CORUM) [PMID 7811265]; PSMA7 (CORUM) [PMID 7811265]; PSMB1 (CORUM) [PMID 7811265]; PSMB2 (CORUM) [PMID 7811265]; PSMB3 (CORUM) [PMID 7811265]; PSMB4 (CORUM) [PMID 7811265]; PSMB5 (CORUM) [PMID 7811265]; PSMB6 (CORUM) [PMID 7811265]; PSMB7 (CORUM) [PMID 7811265].